Organism: Homo sapiens
Source: miEAA, miRPathDB GO Biological process mature

microRNAs (2):
- hsa-miR-145-5p
- hsa-miR-503-3p

microRNA set: regulation of isotype switching to IgG isotypes
